Organism: Macaca mulatta
Source: Gene Ontology annotations
Aspect: biological process
Evidence codes: IEA electronic annotation

Genes annotated directly (2):
- ID2 (inhibitor of DNA binding 2): involved in, IEA
- EPHA2 (EPH receptor A2): involved in, IEA

GO term: mammary gland epithelial cell proliferation
The multiplication or reproduction of mammary gland epithelial cells, resulting in the expansion of a cell population. Mammary gland epithelial cells make up the covering of surfaces of the mammary gland. The mammary gland is a large compound sebaceous gland that in female mammals is modified to secrete milk.
Identifier: GO:0033598
Parent terms: is a epithelial cell proliferation; part of mammary gland epithelium development
